Disease: esotropia
Species: Rattus norvegicus
Database: Rat Genome Database disease ontology annotations
Description: A strabismus that is characterized the eye which turns inward toward the nose.
Identifier: DOID:9840
Synonyms: convergence in manifest squint; convergent strabismus; crossed eyes; cross eye; cross-eyes; Esodeviation
Parent terms: is a strabismus
Child terms with annotated genes: alternating esotropia (5)
Evidence codes: ISO sequence orthology

Genes annotated directly (85):
- Kdm5c (lysine demethylase 5C): ISO from ClinVar PMID:25741868
- Ehmt1 (euchromatic histone lysine methyltransferase 1): ISO from ClinVar PMID:28492532
- Kdm6a (lysine demethylase 6A): ISO from ClinVar PMID:23076834
- Slc30a9 (solute carrier family 30 member 9): ISO from ClinVar PMID:25741868
- Zc4h2 (zinc finger C4H2-type containing): ISO from ClinVar PMID:25741868
- Nipbl (NIPBL, cohesin loading factor): ISO from ClinVar PMID:15146185
- Sacs (sacsin molecular chaperone): ISO from ClinVar PMID:18465152
- Mtfmt (mitochondrial methionyl-tRNA formyltransferase): ISO from ClinVar PMID:21907147
- H1f4 (H1.4 linker histone, cluster member): ISO from ClinVar PMID:23945933
- Mecp2 (methyl CpG binding protein 2): ISO from ClinVar PMID:11309367
- Gnb1 (G protein subunit beta 1): ISO from ClinVar PMID:25741868
- Crybb2 (crystallin, beta B2): ISO from ClinVar PMID:22312185
- Tubb5 (tubulin, beta 5 class I): ISO from ClinVar PMID:25741868
- Calm1 (calmodulin 1): ISO from ClinVar PMID:25741868
- Tbck (TBC1 domain containing kinase): ISO from ClinVar PMID:25741868
- Bptf (bromodomain PHD finger transcription factor): ISO from ClinVar PMID:25741868
- Arid1b (AT-rich interaction domain 1B): ISO from ClinVar PMID:22426309
- Tnrc6b (trinucleotide repeat containing adaptor 6B): ISO from ClinVar PMID:25741868
- Kcnq2 (potassium voltage-gated channel subfamily Q member 2): ISO from ClinVar PMID:23934111
- Auts2 (activator of transcription and developmental regulator AUTS2): ISO from ClinVar PMID:21681106
- Gabrg2 (gamma-aminobutyric acid type A receptor subunit gamma 2): ISO from ClinVar PMID:25741868
- Tfap2a (transcription factor AP-2 alpha): ISO from ClinVar PMID:21204207
- Scn2a (sodium voltage-gated channel alpha subunit 2): ISO from ClinVar PMID:25741868
- Gabrb2 (gamma-aminobutyric acid type A receptor subunit beta 2): ISO from ClinVar PMID:25741868
- Wac (WW domain containing adaptor with coiled-coil): ISO from ClinVar PMID:25741868
- Adnp (activity-dependent neuroprotector homeobox): ISO from ClinVar PMID:24531329
- Alx4 (ALX homeobox 4): ISO from ClinVar PMID:19692347
- Mre11 (MRE11 double strand break repair nuclease): ISO from ClinVar PMID:23080121
- Aldh7a1 (aldehyde dehydrogenase 7 family, member A1): ISO from ClinVar PMID:25741868
- Ctcf (CCCTC-binding factor): ISO from ClinVar PMID:25741868
- Gmppb (GDP-mannose pyrophosphorylase B): ISO from ClinVar PMID:23768512
- Crebbp (CREB binding lysine acetyltransferase): ISO from ClinVar PMID:28492532
- Ambn (ameloblastin): ISO from ClinVar PMID:25741868
- Rnu6atac (RNA, U6atac small nuclear): ISO from ClinVar PMID:25741868
- Trrap (transformation/transcription domain-associated protein): ISO from ClinVar PMID:25741868
- Pik3ca (phosphatidylinositol-4,5-bisphosphate 3-kinase, catalytic subunit alpha): ISO from ClinVar PMID:22209294
- Ap4s1 (adaptor related protein complex 4 subunit sigma 1): ISO from ClinVar PMID:28492532
- Sdha (succinate dehydrogenase complex flavoprotein subunit A): ISO from ClinVar PMID:20484225
- Atp7a (ATPase copper transporting alpha): ISO from ClinVar PMID:18414213
- Neb (nebulin): ISO from ClinVar PMID:25741868
- Braf (B-Raf proto-oncogene, serine/threonine kinase): ISO from ClinVar PMID:17551924
- Pmm2 (phosphomannomutase 2): ISO from ClinVar PMID:10386614
- Mipep (mitochondrial intermediate peptidase): ISO from ClinVar PMID:25741868
- Otogl (otogelin-like): ISO from ClinVar PMID:24033266
- Atp1a2 (ATPase Na+/K+ transporting subunit alpha 2): ISO from ClinVar PMID:25741868
- Hnrnpk (heterogeneous nuclear ribonucleoprotein K): ISO from ClinVar PMID:25741868
- Ash1l (ASH1 like histone lysine methyltransferase): ISO from ClinVar PMID:25741868
- Ep300 (EP300 lysine acetyltransferase): ISO from ClinVar PMID:25741868
- Atp1a3 (ATPase Na+/K+ transporting subunit alpha 3): ISO from ClinVar PMID:25624492
- Foxg1 (forkhead box G1): ISO from ClinVar PMID:19564653
- Ebf3 (EBF transcription factor 3): ISO from ClinVar PMID:25741868
- Polr3a (RNA polymerase III subunit A): ISO from ClinVar PMID:25741868
- Ddx3x (DEAD-box helicase 3, X-linked): ISO from ClinVar PMID:25741868
- Tcf4 (transcription factor 4): ISO from ClinVar PMID:16199547
- Ago1 (argonaute RISC component 1): ISO from ClinVar PMID:25741868
- Slc35a2 (solute carrier family 35 member A2): ISO from ClinVar PMID:25741868
- Lama1 (laminin subunit alpha 1): ISO from ClinVar PMID:25741868
- Med13 (mediator complex subunit 13): ISO from ClinVar PMID:25741868
- Ryr1 (ryanodine receptor 1): ISO from ClinVar PMID:25741868
- Alms1 (ALMS1, centrosome and basal body associated protein): ISO from ClinVar PMID:17594715
- Pla2g6 (phospholipase A2 group VI): ISO from ClinVar PMID:16783378
- Itpr1 (inositol 1,4,5-trisphosphate receptor, type 1): ISO from ClinVar PMID:12824425
- Pigo (phosphatidylinositol glycan anchor biosynthesis, class O): ISO from ClinVar PMID:22683086
- Slc2a1 (solute carrier family 2 member 1): ISO from ClinVar PMID:21555602
- Satb2 (SATB homeobox 2): ISO from ClinVar PMID:25741868
- Mrtfb (myocardin related transcription factor B): ISO from ClinVar PMID:37013900
- Lins1 (lines homolog 1): ISO from ClinVar PMID:28492532
- Shox1 (SHOX homeobox 1): ISO from ClinVar PMID:21681106
- Idua (alpha-L-iduronidase): ISO from ClinVar PMID:25741868
- Cntnap2 (contactin associated protein 2): ISO from ClinVar PMID:19896112
- Rab5b (RAB5B, member RAS oncogene family): ISO from ClinVar PMID:25741868
- Fmo3 (flavin containing dimethylaniline monoxygenase 3): ISO from ClinVar PMID:35853340
- Pnpt1 (polyribonucleotide nucleotidyltransferase 1): ISO from ClinVar PMID:11080643
- Tyr (tyrosinase): ISO from ClinVar PMID:13680365
- Surf1 (SURF1, cytochrome c oxidase assembly factor): ISO from ClinVar PMID:17576681
- Cacna1a (calcium voltage-gated channel subunit alpha1 A): ISO from ClinVar PMID:17576681
- Tspear (thrombospondin-type laminin G domain and EAR repeats): ISO from ClinVar PMID:24033266
- Pura (purine rich element binding protein A): ISO from ClinVar PMID:25741868
- Magel2 (MAGE family member L2): ISO from ClinVar PMID:25473036
- Mks1 (MKS transition zone complex subunit 1): ISO from ClinVar PMID:16415886
- Krt9 (keratin 9): ISO from ClinVar PMID:22262370
- Odad3 (outer dynein arm docking complex subunit 3): ISO from ClinVar PMID:25192045
- Nalcn (sodium leak channel, non-selective): ISO from ClinVar PMID:25741868
- Polg (DNA polymerase gamma, catalytic subunit): ISO from ClinVar PMID:11555352
- Pak3 (p21 (RAC1) activated kinase 3): ISO from ClinVar PMID:25741868

Genes annotated directly: ISO from ClinVar (21):
- Arid1a (AT-rich interaction domain 1A)
- Deaf1 (DEAF1 transcription factor)
- Unc80 (unc-80 subunit of NALCN channel complex)
- Unc13a (unc-13 homolog A)
- Chd8 (chromodomain helicase DNA binding protein 8)
- Med13l (mediator complex subunit 13L)
- Stxbp1 (syntaxin binding protein 1)
- Prmt7 (protein arginine methyltransferase 7)
- Zdhhc9 (zDHHC palmitoyltransferase 9)
- Smc1a (structural maintenance of chromosomes 1A)
- Mycn (MYCN proto-oncogene, bHLH transcription factor)
- Stt3a (STT3 oligosaccharyltransferase complex catalytic subunit A)
- Setd5 (SET domain containing 5)
- Kmt5b (lysine methyltransferase 5B)
- Asxl3 (ASXL transcriptional regulator 3)
- Chd4 (chromodomain helicase DNA binding protein 4)
- Nfasc (neurofascin)
- Cul4b (cullin 4B)
- Eif2s3 (eukaryotic translation initiation factor 2 subunit gamma)
- Ezh2 (enhancer of zeste 2 polycomb repressive complex 2 subunit)
- Slc17a5 (solute carrier family 17 member 5)

Further genes annotated to more specific terms (3):
- Adar (adenosine deaminase, RNA-specific)
- Hecw2 (HECT, C2 and WW domain containing E3 ubiquitin protein ligase 2)
- Vwf (von Willebrand factor)
